# VMIP-II

Organism: Homo sapiens
Source: DGIdb

Targets (5):
- CCR1 (C-C motif chemokine receptor 1): inhibitor; GuideToPharmacology
- CCR2 (C-C motif chemokine receptor 2): inhibitor; GuideToPharmacology
- CCR5 (C-C motif chemokine receptor 5): inhibitor; GuideToPharmacology
- CCR8 (C-C motif chemokine receptor 8): inhibitor; GuideToPharmacology
- CXCR4 (C-X-C motif chemokine receptor 4): inhibitor; GuideToPharmacology
